Organism: Saccharomyces cerevisiae S288C
Source: Gene Ontology annotations
Aspect: cellular component
Evidence codes: IBA biological aspect of ancestor; IDA direct assay

Genes annotated directly (3):
- FUN30 (DNA-dependent ATPase FUN30): located in, IDA PMID:19956593
- HST4 (NAD-dependent histone deacetylase HST4): is active in, IBA
- SPT4 (transcription elongation factor SPT4): located in, IDA PMID:15057281

GO term: mating-type region heterochromatin
Heterochromatic regions of the chromosome found at silenced mating-type loci.
Identifier: GO:0031934
Parent terms: is a heterochromatin
